microRNA set: microtubule end (GO:1990752)
Species: Mus musculus
Database: miEAA, GO Annotations indirect mature

microRNAs (21):
- mmu-miR-467g
- mmu-miR-466a-3p
- mmu-miR-136-5p
- mmu-miR-466l-3p
- mmu-miR-669m-3p
- mmu-miR-7b-5p
- mmu-miR-19b-3p
- mmu-miR-223-3p
- mmu-miR-9-5p
- mmu-miR-466d-3p
- mmu-miR-425-5p
- mmu-miR-1199-5p
- mmu-miR-15a-5p
- mmu-miR-21a-5p
- mmu-miR-466n-3p
- mmu-miR-495-3p
- mmu-miR-466e-3p
- mmu-miR-34b-5p
- mmu-miR-582-5p
- mmu-miR-297b-3p
- mmu-miR-1192
